Organism: Mus musculus
Source: miEAA, GO Annotations indirect mature

microRNAs (1):
- mmu-miR-1a-3p

microRNA set: isotype switching to IgG isotypes (GO:0048291)
